Organism: Saccharomyces cerevisiae S288C
Source: Gene Ontology annotations
Aspect: cellular component
Evidence codes: IBA biological aspect of ancestor; IDA direct assay

Genes annotated directly (3):
- NPR2 (nitrogen permease regulating protein NPR2): part of, IDA PMID:21900499; IBA
- NPR3 (Npr3p): part of, IDA PMID:21900499; IBA
- IML1 (GTPase-activating protein IML1): part of, IDA PMID:21900499; IBA

GO term: GATOR1 complex
A GTPase-activating protein (GAP) complex that regulates TORC1 signaling by interacting with the Rag GTPase. In human, the GATOR1 complex consists of DEPDC5, NPRL2, and NPRL3. In S. cerevisiae, this complex is referred to as SEACIT and contains the Iml1p, Npr2p, and Npr3p proteins.
Identifier: GO:1990130
Synonyms: IML1 complex; SEACIT complex
Parent terms: is a protein-containing complex; part of Seh1-associated complex
